# Polycystic kidney disease

Organism: Homo sapiens
Source: Enrichr library Jensen DISEASES
Set type: genes associated with a disease
Resource: http://diseases.jensenlab.org/

Genes (53):
ACE, ADCY6, ALB, ANKS3, ANKS6, AQP2, ARF4, AVPR2, BICC1, CFTR, CIMAP3, CTNNB1, EGF, EXOC4, FEZ2, HNF1B, HSD17B8, IFT38, IFT88, INVS, KIF12, KIF3A, LIG3, LYZL6, MTOR,
MYC, NEK1, NEK8, NEK9, OFD1, PGP, PIK3C2A, PKD1, PKD1L1, PKD1L2, PKD2, PKD2L1, PKD2L2, PKDREJ, PKHD1, PRKCSH, PRKD1, PRKD3, PRKX, RAB26, REN, RPL3L, SEC63, SST, TRPC1,
TRPV4, TSC2, XK
